Relations of Homo sapiens MFNG in curated interaction databases, through Pathway Commons

MFNG interacts with B4GALT3 (BioGRID) [PMID 33961781]; C19orf25 (BioGRID) [PMID 33961781]; CANT1 (BioGRID) [PMID 33961781]; CIP2A (BioGRID) [PMID 33961781]; CLPTM1 (BioGRID) [PMID 33961781]; DLK1 (HPRD) [PMID 12036964]; DLL1 (HPRD) [PMID 12036964]; EIF2B4 (BioGRID) [PMID 33961781]; GHITM (BioGRID) [PMID 33961781]; GLMN (BioGRID) [PMID 33961781]; HAPLN3 (BioGRID) [PMID 33961781]; HS6ST1 (BioGRID) [PMID 33961781]; ITIH2 (BioGRID) [PMID 33961781]; JAG1 (HPRD) [PMID 12036964]; KDM8 (BioGRID) [PMID 33961781]; MAN2A2 (BioGRID) [PMID 33961781]; MAX (BIND) [PMID 12808131]; MYC (BIND) [PMID 12808131]; NOTCH1 (HPRD) [PMID 10935626]; NOTCH2 (HPRD) [PMID 11346656]; NUP85 (BioGRID) [PMID 33961781]; PLSCR1 (BioGRID) [PMID 33961781]; PPFIBP1 (BioGRID) [PMID 33961781]; RMND1 (BioGRID) [PMID 33961781]; SAMD8 (BioGRID) [PMID 33961781].
MFNG interacts with SEC62 (BioGRID) [PMID 33961781]; SPAG4 (BioGRID) [PMID 33961781]; TNPO3 (BioGRID) [PMID 33961781].